Gene set: Epr(WBbt:0006547)
Species: Caenorhabditis elegans
Database: WormEnrichr library Anatomic Associations WormBase 2018
Set type: genes associated with an anatomical structure

Genes (11):
unc-32, tbx-8, smp-1, tbx-9, F22B7.9, elt-2, rsks-1, nhr-79, pha-4, gsr-1, F53H8.3
